# keratinocyte migration (GO:0051546)

Organism: Homo sapiens
Source: miEAA, GO Annotations indirect mature

microRNAs (18):
hsa-miR-122-3p hsa-miR-125a-5p hsa-miR-192-5p hsa-miR-1976 hsa-miR-215-5p hsa-miR-335-5p hsa-miR-4279 hsa-miR-4722-3p hsa-miR-4731-5p hsa-miR-4740-3p hsa-miR-4755-3p hsa-miR-5011-3p hsa-miR-5589-5p hsa-miR-6727-3p hsa-miR-6747-3p hsa-miR-6778-3p hsa-miR-6807-5p hsa-miR-9-5p
